# protein targeting to Golgi apparatus

Organism: Gallus gallus
Source: Gene Ontology annotations
Aspect: biological process
Evidence codes: IEA electronic annotation

The process of targeting specific proteins to the Golgi apparatus. Usually requires an organelle-specific protein sequence motif or a protein modification (for example a palmitoylation).

Genes annotated directly (2):
- GOLPH3L (golgi phosphoprotein 3 like): involved in, IEA
- ZDHHC15 (zinc finger DHHC-type containing 15): involved in, IEA

Identifier: GO:0140450
Parent terms: is a protein targeting; is a establishment of protein localization to organelle
